Organism: Homo sapiens
Source: miEAA, NPInter mature

microRNAs (3):
hsa-miR-149-3p hsa-miR-3064-3p hsa-miR-6504-3p

microRNA set: RP11-518D7.2
